Disease: Pure hair and nail ectodermal dysplasia
Species: Homo sapiens
Database: Orphanet rare diseases and associated genes
Description: Pure hair and nail ectodermal dysplasia is characterised by the association of onychodystrophy and severe hypotrichosis, which is mainly limited to the scalp but may also affect the eyelashes and eyebrows. Less than 20 cases have been reported so far. The mode of transmission is autosomal dominant.
Identifier: ORPHA:69084
Parent terms: is a Ectodermal dysplasia syndrome

Associated genes (3):
- HOXC13 (homeobox C13): disease-causing germline mutation(s) (loss of function), PMID:23063621
- KRT85 (keratin 85): disease-causing germline mutation(s), PMID:16525032
- KRT74 (keratin 74): disease-causing germline mutation(s) (loss of function), PMID:24714551
